Organism: Homo sapiens
Source: Harmonizome dataset GO Biological Process Annotations 2015
Set type: biological process

Genes (26):
CXCL12, CRH, EGF, TRIM27, SLN, SPINK1, TRPV2, CASK, LGALS3, PLN, CCL3, CCL2, PDGFB, PKD2, TRPV3, SLC30A1, STC1, UCN, CAV3, PDGFRB, CTNNB1, ZP3, GCG, HOMER1, GRM6,
SEMG1

Gene list: regulation of calcium ion import
Any process that modulates the rate, frequency, or extent of the directed movement of calcium ions into a cell or organelle. (Gene Ontology, GO_0090279)
Link: http://amigo.geneontology.org/amigo/term/GO:0090279
